Organism: Homo sapiens
Source: ChEA3, GTEx co-expression library
Content: the 300 genes whose expression follows the factor's most closely across GTEx samples

Co-expressed genes (300):
CLIC1, RAB8A, MYD88, CXorf38, IL10RB, SP110, GMIP, RIPK3, PPP1R18, PIK3R5, VASP, ARHGAP30, FERMT3, STK17B, RAC2, SNX20, ZNF394, VAV1, DOK1, HLA-B, ADCY7, TRIM25, TRIM21, CASP4, CASP1,
CNN2, CASP8, LYN, LAPTM5, ADAM8, RPS6KA1, COTL1, SH3BGRL3, LCP2, TGFB1, GRK6, PTPN22, MICB, IL2RG, MOB3A, STX11, STK4, DDX60L, LITAF, IKZF1, RIN3, SASH3, GPR65, ARHGAP25, GPSM3,
CDC42SE1, APOBR, WAS, FMNL1, IFNAR2, MCTP2, IL27RA, TRIM38, PIK3CG, ARHGAP45, ARPC1B, ST8SIA4, RNF149, UNC13D, ISG20, IRF2, LSP1, RIT1, UNC93B1, GPR132, DENND1C, THEMIS2, GRAP2, CD53, RNASEK,
PRKCD, APBB1IP, CYBA, RGS19, RHOG, CRLF3, TRAF3IP3, PSTPIP1, PIK3CD, ARPC4, LINC00528, HLA-A, ACAP1, CARD16, BIN2, PTPN6, STK10, ARPC5, NMI, MFNG, FGD3, IL12RB1, DEF6, DOCK2, NUMB,
ADGRE5, ZDHHC18, PSMB8-AS1, FXYD5, CYTH4, GIMAP2, TAGAP, ANXA2R, AKNA, MX2, LRRC25, ARPC2, NCF2, AOAH, PSMB8, IL17RA, LRRC57, TNFSF8, CGAS, ITGB2, C5AR2, CASP10, TAGLN2, H3-3A, OSTF1,
SIPA1, MEFV, ZC3HAV1, TBC1D10C, SECTM1, RP2, ITGB2-AS1, SH3BP1, BIN3, PRR13, PPP4C, NRM, ARHGAP9, DOK3, CTSS, CD33, CD300C, PTGER2, CD300LF, SIGLEC7, FYB1, LAT2, NRROS, HCST, CD37,
JAK3, NLRC5, SYK, CD300A, PLEK, TBXAS1, TRPV2, NCF1, PYCARD, ARID3A, ZBP1, BST1, PGS1, OSCAR, PSMB9, CDC42, ADGRE2, HLA-C, HBB, PATL2, MYO1F, PTPRC, VTI1A, RUBCNL, NAGA,
FGR, SHKBP1, LILRB2, ARRB2, IRAK4, HLA-E, CSF2RB, CORO1A, DOK2, NCF1C, PRKD2, IFNGR2, MXD3, TLR6, ITGAX, ITGAM, MLKL, CMTM7, RILPL2, TASL, SEMA3F-AS1, PARVG, GLA, CFP, IFI30,
TLE3, FKBP15, GMFG, SPI1, MCUB, LILRA1, PELATON, NCF1B, ARL11, CLEC4A, LIMD2, RELT, SP140L, TYROBP, SCML4, LCP1, RASGRP4, ITGAL, WIPF1, SUSD1, TAP1, RMC1, SIRPB1, ALOX5, PCED1B-AS1,
CYBC1, MOB1A, UBASH3A, NCF4, APOBEC3D, HBA2, CSK, CYTIP, RHBDF2, CD300LB, HSH2D, ARAP1, INPP5D, LILRB3, RNF166, TOR4A, RASAL3, HCP5, TLR1, CCR1, ZNF586, PRAM1, AP5B1, CEACAM3, EVI2B,
HCK, DCLRE1C, STX3, ARHGDIB, CSF2RA, CAP1, MAN2B1, STXBP2, CARD8-AS1, C16orf54, NCR1, MIR3667HG, ALPK1, LST1, ERICH1, PPCDC, CEACAM21, BAX, NCKAP1L, SIGLEC14, LILRA6, ADGRG3, SAMSN1, PILRA, HELB,
CYBB, HPSE, MYO1G, SELPLG, TREM1, BTK, TNFSF13B, CD2, RAB43, SOWAHD, DENND2D, ADPGK, CLEC7A, ICAM3, BAZ1A, APOBEC3A, TRADD, HLA-L, SIGLEC5, USP15, ZNF267, HCLS1, CD244, TXK, RHOF

Transcription factor: ELF4 (E74 like ETS transcription factor 4)
